Organism: Mus musculus
Source: PANTHER Pathway, Enrichment Map gene sets
Note: members projected from human orthologs

Genes (2):
Lipc, Lipe

Pathway: Triacylglycerol metabolism
Identifier: P02782
